Organism: Mus musculus
Source: miEAA, miRWalk GO mature

microRNAs (22):
- mmu-miR-24-3p
- mmu-miR-133a-3p
- mmu-miR-181a-5p
- mmu-miR-149-5p
- mmu-miR-297a-5p
- mmu-miR-30e-5p
- mmu-miR-155-5p
- mmu-miR-145a-5p
- mmu-miR-15a-5p
- mmu-miR-223-3p
- mmu-miR-19b-3p
- mmu-miR-143-3p
- mmu-miR-34b-5p
- mmu-miR-124-3p
- mmu-miR-9-5p
- mmu-mir-100
- mmu-miR-136-5p
- mmu-miR-133a-5p
- mmu-miR-301b-3p
- mmu-miR-324-3p
- mmu-miR-340-5p
- mmu-miR-17-5p

microRNA set: GO0030838 positive regulation of actin filament polymerization
